# PMC7672124-Table 2.XLSX-mRNA Dn Treat Vs Control-Unnamed 23

Organism: Homo sapiens
Source: Enrichr library Rummagene signatures
Set type: gene sets mined from supplementary tables of open-access papers
Resource: https://rummagene.com/

Labelled down (343):
AAK1, ACACB, ACSM5, ADA, ADAMTSL1, ADH1A, ADH1B, ADH1C, ADHFE1, ADRA1A, ADSS1, AK9, ALDH1A1, ALDH6A1, ALKAL2, AMPD1, AMY1A, AMY1B, AMY1C, AMY2A, AMY2B, ANK3, ANKFN1, ANKRD24, APLP1,
APOBEC2, AQP4, ARC, ARHGEF37, ARMC3, ASB11, ASPA, ATP4A, ATP4B, ATP8A1, B3GAT1, BCL2L11, BEND5, BHLHA15, BMP6, BNIP3, C1QTNF9, C1QTNF9B, C5, CA11, CA4, CAB39L, CADM2, CCBE1, CCKAR,
CCKBR, CCNJL, CDH19, CDH2, CDH4, CDK18, CDNF, CFAP44, CFC1, CFC1B, CHIA, CKB, CKMT2, CLCNKA, CLCNKB, CLEC12B, CLIC6, CNTN3, COA3, COBLL1, COL2A1, COL6A5, CPA2, CPB1, CPEB2,
CSH1, CSH2, CSHL1, CTSF, CYFIP2, DBT, DCAF5, DCXR, DNAH6, DNER, DRD5, DUOX1, DUOXA1, ECHDC3, ELOA, EML6, ENAH, ENPP5, ENTREP1, EPB41L4A, EPOR, ERO1B, ESRRG, FABP4, FAM135B,
FAM149A, FAM151A, FBXL13, FGA, FGD4, FGF9, FGG, FIGN, FOLR1, FOLR2, FOLR3, FOSB, FRS2, FUT1, FUT9, GABRP, GALNT9, GAMT, GC, GCNT2, GDF5, GH1, GH2, GHRL, GLUL,
GNAZ, GNMT, GPER1, GPR155, GPRC5C, GPT2, GREM2, GRIA2, GRIA3, GRIA4, GRK1, GSTM2, GUCA2B, H2BC18, H3-3A, H3-5, HACD1, HDC, HIF3A, HIP1R, HOMER2, HPN, HS3ST4, HS6ST3, ID4,
INPP5J, IRX2, IRX3, IRX5, ITIH5, ITM2A, KBTBD12, KCNE2, KCNJ15, KCNJ16, KCNQ1, KIAA1958, KIF17, KLK11, KMT2C, L3MBTL4, LCE1B, LCE1C, LCE1E, LCE1F, LDHB, LEFTY2, LEPR, LHFPL5, LIFR,
LINGO2, LINGO4, LIPF, LMTK1, LRMDA, LRRN1, LRRTM4, LYPD2, MACROD2, MAF, MAFG, MAMDC2, MAST4, MBIP, MBOAT4, MCOLN3, MOGAT1, MRGPRX2, MRGPRX3, MST1, MST1L, MT1X, MT2A, MVB12B, MYOT,
MYRIP, NAP1L2, NECAB3, NEDD4L, NEK10, NLRP14, NMS, NOX3, NPHS1, NPY, NR2E3, NRXN1, OR7A10, OR7A17, ORM1, ORM2, OTOGL, OVOL3, P2RX2, P2RX6, P2RY14, PAIP2B, PALM3, PAPPA2, PAQR5,
PCDH11X, PCDH11Y, PDE1C, PDGFD, PDILT, PER3, PGA3, PGA4, PGA5, PKNOX2, PLEKHM3, PLIN5, PM20D1, PNPLA1, PNPLA7, PRICKLE4, PRIMA1, PRR23A, PRR23B, PRR23C, PTGDR2, PTGER3, PTPN4, PTPRZ1, RAB17,
RAB3C, RANBP17, RANBP3L, RAP1GAP, RAPGEF4, RBPJL, RCAN2, REC8, RERGL, RET, RGL3, RGN, RGS7, RNF152, RNLS, ROBO3, RPRM, RPS6KA6, RXRG, S100B, SARDH, SCARA5, SCNN1G, SCTR, SCUBE2,
SDK2, SERPINA5, SERPINI1, SERTM1, SH2D1A, SH2D6, SH3GL2, SIGLEC10, SIGLEC11, SIGLEC16, SIK2, SLC10A1, SLC14A1, SLC14A2, SLC1A2, SLC25A4, SLC26A9, SLC2A12, SLC30A5, SLC60A1, SLC9A3, SMAD5, SMIM11, SNRPN, SNURF,
SRGAP3, SSC5D, STX12, STXBP5L, SUSD4, SYCP2, SYNE1, SYNGR1, SYNPO2L, TDRP, THOC6, THSD4, TINAG, TMEM116, TMEM161B, TMEM174, TMEM184A, TMEM229A, TMEM97, TNNT3, TPD52L1, TRIM50, TRPV6, TSC22D3, TTC6,
TTR, UBE2QL1, USP9X, VEGFD, VSTM2A, VXN, WASF3, WDFY2, WDR91, WEE1, WIPF3, XYLT2, ZBTB16, ZC3H3, ZFYVE27, ZNF280B, ZNF385B, ZNF880

Study: PMC7672124
